# acyl-CoA dehydrogenase activity

Organism: Canis lupus familiaris
Source: Gene Ontology annotations
Aspect: molecular function
Evidence codes: IBA biological aspect of ancestor; IEA electronic annotation

Catalysis of the reaction: a 2,3-saturated acyl-CoA + H+ oxidized [electron-transfer flavoprotein] = a (2E)-enoyl-CoA + reduced [electron-transfer flavoprotein].

Genes annotated directly (3):
- ACADSB (acyl-CoA dehydrogenase short/branched chain): enables, IEA; IBA
- ACAD9 (acyl-CoA dehydrogenase family member 9): enables, IEA; IBA
- ACAD11 (acyl-CoA dehydrogenase family member 11): enables, IBA; IEA

Genes annotated directly: enables, IEA (7):
- ACAD8 (acyl-CoA dehydrogenase family member 8)
- IVD (isovaleryl-CoA dehydrogenase)
- GCDH (glutaryl-CoA dehydrogenase)
- ACADM (acyl-CoA dehydrogenase medium chain)
- ACADS (acyl-CoA dehydrogenase short chain)
- ACADVL (acyl-CoA dehydrogenase very long chain)
- ACADL (acyl-CoA dehydrogenase long chain)

Identifier: GO:0003995
Synonyms: acyl CoA dehydrogenase activity; acyl coenzyme A dehydrogenase activity; acyl-CoA reductase activity
Parent terms: is a oxidoreductase activity, acting on the CH-CH group of donors, with a flavin as acceptor
Child terms with annotated genes: glutaryl-CoA dehydrogenase activity (1); long-chain fatty acyl-CoA dehydrogenase activity (4); short-chain fatty acyl-CoA dehydrogenase activity (4); very-long-chain fatty acyl-CoA dehydrogenase activity (2); medium-chain fatty acyl-CoA dehydrogenase activity (4)
